Organism: Homo sapiens
Source: DSigDB
Evidence: PubChem bioassay activity

Targets (4):
- HIF1A (hypoxia inducible factor 1 subunit alpha): Potency 12.5893 uM
- CYP2C19 (cytochrome P450 family 2 subfamily C member 19): Potency 0.3162 uM
- CYP1A2 (cytochrome P450 family 1 subfamily A member 2)
- CYP2C9 (cytochrome P450 family 2 subfamily C member 9): Potency 0.5012 uM

Compound: L-655,240
